Organism: Homo sapiens
Source: miEAA, NPInter mature

microRNAs (1):
hsa-miR-92a-1-5p

microRNA set: CNIH
